ruffle organization
Macaca mulatta, Gene Ontology annotations

A process that is carried out at the cellular level which results in the assembly, arrangement of constituent parts, or disassembly of a ruffle, a projection at the leading edge of a crawling cell.

Identifier: GO:0031529
Synonyms: ruffle organisation
Parent terms: is a plasma membrane bounded cell projection organization
Child terms with annotated genes: ruffle assembly (7)
Aspect: biological process
Evidence codes: IEA electronic annotation

Genes annotated directly: involved in, IEA (7):
- CARMIL1 (capping protein regulator and myosin 1 linker 1)
- CCL21 (C-C motif chemokine ligand 21)
- CERS5 (ceramide synthase 5)
- CORO1B (coronin 1B)
- CSF1R (colony stimulating factor 1 receptor)
- PLEK (pleckstrin)
- PLEKHA1 (pleckstrin homology domain containing A1)

Further genes annotated to more specific terms (7):
AIF1, AIF1L, ARF6, BAG4, INPP5K, PIP5K1A, RAC1
